Organism: Homo sapiens
Source: miEAA, miRTarBase mature

microRNAs (2):
hsa-miR-16-5p hsa-miR-1301-3p

microRNA set: POLB
